Transcription factor: Anpep (alanyl aminopeptidase, membrane)
Organism: Mus musculus
Source: TFLink, small- and large-scale evidence (part 1 of 3)

Targets (9280):
1110004F10Rik 1700001J03Rik 1700001K19Rik 1700001O22Rik 1700003F12Rik 1700003H04Rik 1700006A11Rik 1700010I14Rik 1700012B07Rik 1700013D24Rik 1700013H16Rik 1700018B08Rik 1700019A02Rik 1700024B05Rik 1700029F12Rik 1700034E13Rik 1700056E22Rik 1700064H15Rik 1700084M14Rik 1700086D15Rik 1700102P08Rik 1700113H08Rik 1700129C05Rik 1810024B03Rik 1810049J17Rik
2010109A12Rik 2010315B03Rik 2200002J24Rik 2310009B15Rik 2310022A10Rik 2310033P09Rik 2310057M21Rik 2310061I04Rik 2410002F23Rik 2610008E11Rik 2610021A01Rik 2610028H24Rik 2810408A11Rik 3110001I22Rik 3425401B19Rik 4833439L19Rik 4921517D22Rik 4930408O17Rik 4930438A08Rik 4930447C04Rik 4930449I24Rik 4930455H04Rik 4930469K13Rik 4930507D05Rik 4930519G04Rik
4930523C07Rik 4930524J08Rik 4930535I16Rik 4930544D05Rik 4930544G11Rik 4930553M12Rik 4930556J24Rik 4930558K02Rik 4930563M21Rik 4930567H17Rik 4931400O07Rik 4932414N04Rik 4933411G06Rik 4933424G06Rik 4933427D06Rik 4933427D14Rik 4933430I17Rik 4933436I01Rik 6430548M08Rik 6430550D23Rik 6820408C15Rik 8030441M13Rik 8030474K03Rik 9130213A22Rik 9430015G10Rik
9430097D07Rik 9530068E07Rik A030005K14Rik A130057D12Rik A330017A19Rik A3galt2 A630095N17Rik A730015C16Rik A730061H03Rik A830082N09Rik A930002H24Rik A930033H14Rik AA474408 Aaas Aacs Aagab Aamdc Aamp Aar2 Aars1 Aarsd1 Aasdh Aasdhppt Aatf Aatk
Abat Abca12 Abca13 Abca14 Abca16 Abca2 Abca4 Abca7 Abca8a Abcb10 Abcb11 Abcb6 Abcb8 Abcb9 Abcc1 Abcc10 Abcc12 Abcd1 Abcd4 Abce1 Abcf1 Abcf2 Abcf3 Abcg1 Abcg2
Abcg3 Abcg5 Abhd11 Abhd12 Abhd13 Abhd17b Abhd17c Abhd18 Abhd2 Abhd4 Abhd6 Abhd8 Abi2 Abitram Abl1 Abl2 Ablim1 Ablim2 Ablim3 Abr Abraxas1 Abraxas2 Abtb3 Acaa1a Acaa2
Acacb Acad10 Acad11 Acad12 Acad8 Acad9 Acadl Acadm Acadsb Acadvl Acap3 Acat1 Acbd3 Acbd4 Acbd5 Acbd6 Accsl Acd Acer3 Acin1 Acly Aco1 Aco2 Acod1 Acot12
Acot13 Acot3 Acot7 Acot8 Acox3 Acoxl Acp2 Acp4 Acp6 Acp7 Acrbp Acrv1 Acsf2 Acsf3 Acsl1 Acsl3 Acsl6 Acsm2 Acsm3 Acsm5 Actb Actc1 Actg1 Actg2 Actl6a
Actl7b Actl9 Actn3 Actn4 Actr10 Actr1a Actr1b Actr2 Actr3 Actr3b Actrt1 Actrt2 Acvrl1 Acy1 Acyp1 Ada Adad1 Adad2 Adam11 Adam17 Adam18 Adam1a Adam1b Adam2 Adam22
Adam26a Adam32 Adam34 Adam34l Adam9 Adamts12 Adamts15 Adamts2 Adamts4 Adamts8 Adamts9 Adamtsl1 Adap1 Adap2 Adat3 Adck2 Adck5 Adcy1 Adcy10 Adcy6 Adcy9 Add1 Add3 Adgb Adgra3
Adgrb1 Adgrb2 Adgrf1 Adgrg4 Adgrg7 Adgrl2 Adgrl4 Adgrv1 Adh4 Adh5 Adh7 Adhfe1 Adig Adipor1 Adipor2 Adm Adnp Adnp2 Adora3 Adpgk Adrm1 Adss2 Aebp2 Afap1 Aff1
Aff4 Afg1l Afg2a Afg3l1 Afg3l2 Afmid Afp Aftph Aga Agbl2 Agbl3 Agbl4 Agbl5 Ager Agfg1 Agfg2 Agk Agl Agmo Ago1 Ago2 Agpat1 Agpat2 Agpat3 Agpat4
Agpat5 Agps Agrn Agrp Agt Agtpbp1 Agtr1b Agtrap Agxt Agxt2 Ahctf1 Ahcy Ahcyl1 Ahcyl2 Ahi1 Ahrr Ahsa1 AI182371 AI987944 Aicda Aida Aif1 Aif1l Aifm1 Aig1
Aimp1 Aip Airim Ajuba Ak1 AK157302 Ak2 Ak6 Ak7 Ak8 Ak9 Akap1 Akap10 Akap11 Akap12 Akap13 Akap17b Akap3 Akap7 Akap8 Akap8l Akap9 Akip1 Akirin1 Akirin2
Akr1a1 Akr1b1 Akr1c14 Akr1d1 Akr7a5 Akt1 Akt1s1 Akt2 Aktip Alcam Aldh16a1 Aldh18a1 Aldh1a3 Aldh1l1 Aldh1l2 Aldh3a1 Aldh3a2 Aldh3b2 Aldh6a1 Aldh7a1 Aldh9a1 Aldoa Aldoart2 Aldoc Alg10
Alg12 Alg13 Alg2 Alg5 Alg6 Alg8 Alg9 Alk Alkal1 Alkbh1 Alkbh3 Alkbh4 Alkbh5 Aloxe3 Alpk2 Alpl Alppl2 Als2 Alyref2 Ambp Ambra1 Amd1 Amdhd1 Amdhd2 Amer3
Amhr2 Amigo1 Ammecr1 Amn1 Amot Amotl2 Ampd1 Amph Anapc1 Anapc10 Anapc15 Anapc15-ps Anapc16 Anapc2 Anapc4 Anapc5 Anapc7 Ang Ang6 Angel1 Angpt2 Angptl3 Angptl7 Ank Ank2
Ank3 Ankar Ankdd1b Ankef1 Ankfn1 Ankfy1 Ankhd1 Ankib1 Ankle2 Ankmy2 Ankrd12 Ankrd13a Ankrd13c Ankrd16 Ankrd22 Ankrd26 Ankrd28 Ankrd34a Ankrd37 Ankrd39 Ankrd40 Ankrd40cl Ankrd44 Ankrd45 Ankrd46
Ankrd48 Ankrd49 Ankrd50 Ankrd54 Ankrd6 Ankrd63 Ankrd65 Anks1 Anks3 Anks6 Ankzf1 Ano1 Ano10 Ano4 Ano5 Ano6 Ano8 Anp32a Anp32b Anp32e Anpep Antkmt Anxa4 Anxa7 Anxa9
Aoc1l1 Aoc2 Aopep Ap1ar Ap1b1 Ap1g1 Ap1g2 Ap1m1 Ap1m2 Ap1s1 Ap2a1 Ap2a2 Ap2b1 Ap2m1 Ap2s1 Ap3b2 Ap3d1 Ap3m1 Ap3m2 Ap3s2 Ap4b1 Ap4e1 Ap4m1 Ap5m1 Ap5z1
Apaf1 Apba2 Apba3 Apbb2 Apbb3 Apc Apex1 Aph1c Apip Aplf Apln Aplnr Aplp2 Apmap Apobec1 Apobr Apoc1 Apoc2 Apoc3 Apoe Apof Apol10b Apol6 Apol7c Apol9a
App Appbp2 Appl1 Appl2 Aprt Aptx Aqp1 Aqp12 Aqp5 Aqp7 Aqp8 Aqp9 Aqr Arap1 Arb2a Arcn1 Arel1 Arf1 Arf2 Arf4 Arf5 Arfgap3 Arfgef1 Arfgef2 Arfgef3
Arfip1 Arfip2 Arglu1 Arhgap10 Arhgap11a Arhgap12 Arhgap17 Arhgap19 Arhgap22 Arhgap25 Arhgap26 Arhgap27 Arhgap28 Arhgap29 Arhgap32 Arhgap33 Arhgap39 Arhgap4 Arhgap40 Arhgap42 Arhgap44 Arhgap45 Arhgdia Arhgef1 Arhgef10
Arhgef12 Arhgef15 Arhgef18 Arhgef2 Arhgef26 Arhgef38 Arhgef39 Arhgef4 Arhgef40 Arhgef6 Arhgef7 Arid1a Arid2 Arid3a Arid3b Arid4a Arid4b Arih2 Ark2n Arl1 Arl10 Arl13b Arl16 Arl2 Arl2bp
Arl3 Arl5a Arl5b Arl6 Arl6ip1 Arl6ip4 Arl6ip5 Arl6ip6 Arl8b Arl9 Armc1 Armc12 Armc2 Armc3 Armc5 Armc6 Armc8 Armc9 Armcx5 Armcx6 Armh3 Arpc1a Arpc1b Arpc3 Arpc4
Arpp19 Arrb1 Arrdc2 Arrdc3 Arrdc4 Arrdc5 Arsa Arsb Arsk Art1 Art3 Art4 Arv1 Arvcf As3mt Asah1 Asb1 Asb10 Asb14 Asb15 Asb2 Asb3 Asb4 Asb5 Asb6
Asb7 Asb8 Ascc2 Ascc3 Ascl3 Ascl4 Asf1b Asgr1 Asgr2 Ash2l Asic3 Asic4 Asic5 Asl Asns Asnsd1 Aspa Asphd1 Asphd2 Aspm Aspscr1 Asrgl1 Astl Asxl1 Asxl2
Asz1 Atad2 Atad2b Atad3a Atad5 Atat1 Atf2 Atf4 Atf5 Atf6 Atf6b Atf7 Atf7ip Atg101 Atg13 Atg14 Atg16l2 Atg2a Atg3 Atg4c Atg7 Atg9a Atg9b Atl1 Atl2
Atl3 Atmin Atosa Atosb Atox1 Atp10d Atp11b Atp11c Atp13a2 Atp1a2 Atp1b3 Atp2b4 Atp2c1 Atp5f1a Atp5f1b Atp5f1c Atp5f1d Atp5f1e Atp5if1 Atp5mc2 Atp5mf Atp5mg Atp5mj Atp5mk Atp5pb
Atp5pd Atp5pf Atp6ap1 Atp6ap2 Atp6v0a1 Atp6v0a2 Atp6v0a4 Atp6v0c Atp6v0d1 Atp6v0e Atp6v1b1 Atp6v1b2 Atp6v1d Atp6v1e1 Atp6v1f Atp6v1g1 Atp6v1g2 Atp6v1h Atp8a1 Atp8b2 Atp8b4 Atp8b5 Atp9a Atp9b Atpaf2
Atpsckmt Atr Atraid Atrip Atrn Atxn1l Atxn2 Atxn2l Atxn3 Atxn7l1 Atxn7l2 Atxn7l3 AU018091 AU041133 Auh Aunip Aup1 Aurka Aurkaip1 Auts2 Aven Avpr1a Axdnd1 Axin1 Axin2
Azi2 Azin1 Azin2 B230104I21Rik B230307C23Rik B2m B3galnt2 B3galt1 B3galt6 B3galt9 B3gat1 B3gnt2 B3gnt5 B3gnt9 B4galnt1 B4galnt2 B4galt1 B4galt3 B4gat1 B9d1 Babam1 Babam2 Bacc1 Bag1 Bag3
Bag4 Bag6 Bahcc1 Bahd1 Baiap2l2 Banf1 Banf2 Banp Bap1 Bard1 Batf Batf2 Baz1a Baz1b Baz2b Bbc3 Bbip1 Bbof1 Bbs1 Bbs12 Bbs2 Bbs5 Bbs9 Bbx BC049762
BC051142 BC051665 Bcam Bcan Bcap31 Bcar1 Bcar3 Bcas1 Bcas2 Bcas3 Bccip Bcdin3d Bckdha Bckdhb Bckdk Bcl10 Bcl2a1d Bcl2l1 Bcl6b Bcl7a Bcl9 Bclaf1 Bco1 Bcorl1 Bcs1l
Bdh1 Bdnf Bdp1 Becn1 Begain Bend3 Best1 Best2 Bet1 Bet1l Bfar Bgn Bhlha9 Bhlhb9 Bhlhe22 Bhlhe23 Bicc1 Bicd1 Bicd2 Bicdl1 Bicra Birc2 Birc3 Birc5 Birc6
Blcap Blm Blmh Bloc1s1 Bloc1s3 Bloc1s4 Bloc1s6 Bltp1 Bltp3b Blzf1 Bmal1 Bmerb1 Bmf Bmi1 Bmp3 Bmp8b Bmpr2 Bms1 Bnc2 Bnip1 Bnip2 Bnip3l Bnip5 Bnipl Bod1
Bod1l Bok Bola2 Bola3 Boll Bop1 Bora Borcs6 Borcs7 Borcs8 Bpgm Bpi Bpifa2 Bpifa6 Bpnt1 Bpnt2 Bptf Braf Brat1 Brca1 Brca2 Brd1 Brd10 Brd2 Brd7
Brd8 Brd9 Brdt Brf2 Bri3 Brinp1 Brinp2 Brinp3 Brk1 Brme1 Brms1 Brms1l Brpf3 Brsk1 Brsk2 Brwd1 Brwd3 Bsdc1 Btaf1 Btbd18 Btbd19 Btbd2 Btbd3 Btbd8 Btf3
Btf3l4 Btg1 Btg3 Btk Btrc Bub1 Bud13 Bud23 Bud31 Bysl Bzw2 C130050O18Rik C1d C1galt1c1 C1qc C1qtnf12 C1qtnf2 C2 C2cd2l C2cd3 C2cd4d C5ar2 C8a C8b C8g
Ca10 Ca12 Ca5b Ca7 Ca9 Cab39l Cabin1 Cables1 Cabp1 Cabyr Cacfd1 Cacna1a Cacna1b Cacna1c Cacna1e Cacna1h Cacna1i Cacna2d2 Cacna2d4 Cacnb1 Cacnb2 Cacng2 Cactin Cacul1 Cacybp
Cad Cadm1 Cadm2 Calb1 Calb2 Calca Calcoco1 Calcr Calm1 Calm2 Calm3 Caln1 Calr Calr3 Calu Camk1 Camk2d Camk2n2 Camkmt Camkv Camp Camsap1 Camsap2 Camsap3 Camta1
Cand1 Cant1 Canx Cap1 Cap2 Capn10 Capn11 Capn15 Capns1 Capns2 Caprin1 Caps2 Capsl Capza1 Capza2 Capza3 Card9 Carf Carm1 Carmil1 Carmil3 Carnmt1 Cars1 Casp2 Casp3
Casp6 Casp8ap2 Casp9 Casq1 Casr Cass4 Castor1 Casz1 Catspere2 Catsperg1 Catsperg2 Catsperz Cav2 Cavin1 Cbarp Cbfa2t2 Cbfa2t3 Cbfb Cblb Cblc Cbll1 Cbln1 Cbln3 Cbr1b Cbr3
Cbr4 Cbs Cbx5 Cbx6 Cbx7 Cbx8 Cby1 Cc2d1a Ccar1 Ccar2 Ccbe1 Ccdc102a Ccdc106 Ccdc112 Ccdc116 Ccdc12 Ccdc121rt2 Ccdc126 Ccdc13 Ccdc134 Ccdc136 Ccdc137 Ccdc138 Ccdc141 Ccdc146
Ccdc15 Ccdc150 Ccdc154 Ccdc157 Ccdc160 Ccdc162 Ccdc167 Ccdc169 Ccdc17 Ccdc170 Ccdc171 Ccdc174 Ccdc175 Ccdc18 Ccdc180 Ccdc181 Ccdc182 Ccdc183 Ccdc185 Ccdc186 Ccdc191 Ccdc192 Ccdc196 Ccdc198 Ccdc202
Ccdc24 Ccdc27 Ccdc28b Ccdc30 Ccdc32 Ccdc33 Ccdc34 Ccdc38 Ccdc39 Ccdc40 Ccdc47 Ccdc54 Ccdc57 Ccdc59 Ccdc60 Ccdc61 Ccdc62 Ccdc63 Ccdc66 Ccdc70 Ccdc71 Ccdc74a Ccdc77 Ccdc78 Ccdc8
Ccdc80 Ccdc83 Ccdc85a Ccdc85b Ccdc85c Ccdc86 Ccdc88a Ccdc88c Ccdc89 Ccdc9 Ccdc91 Ccdc92 Ccdc92b Ccdc93 Ccdc97 Cchcr1 Ccl24 Ccl25 Ccl27a Ccl6 Ccm2 Ccn3 Ccna2 Ccnb1 Ccnb2
Ccnb3 Ccnc Ccnd3 Ccndbp1 Ccne1 Ccnf Ccng2 Ccnh Ccni Ccnj Ccnl1 Ccnl2 Ccno Ccnt1 Ccnt2 Ccny Ccp110 Ccr2 Ccr4 Ccr6 Ccsap Ccser1 Ccser2 Cct3 Cct4
Cct5 Cct7 Cct8 Ccz1 Cd101 Cd14 Cd151 Cd164 Cd1d1 Cd2 Cd200 Cd209e Cd209g Cd244a Cd276 Cd2bp2 Cd300c Cd300ld Cd300lg Cd320 Cd37 Cd3g Cd44 Cd47 Cd59a
Cd74 Cd80 Cd81 Cd86 Cd8a Cdadc1 Cdan1 Cdc123 Cdc14a Cdc14b Cdc16 Cdc20 Cdc23 Cdc25a Cdc25b Cdc25c Cdc26 Cdc27 Cdc34 Cdc37 Cdc42bpa Cdc42bpg Cdc42ep1 Cdc45 Cdc50a
Cdc5l Cdc73 Cdca2 Cdca3 Cdca4 Cdca5 Cdca7l Cdca8 Cdh11 Cdh15 Cdh16 Cdh18 Cdh22 Cdh23 Cdh3 Cdh4 Cdh6 Cdh8 Cdhr4 Cdhr5 Cdin1 Cdip1 Cdipt Cdiptos Cdk1
Cdk11b Cdk12 Cdk13 Cdk14 Cdk16 Cdk17 Cdk19 Cdk2 Cdk2ap1 Cdk4 Cdk5r1 Cdk5rap1 Cdk5rap2 Cdk5rap3 Cdk6 Cdk7 Cdk8 Cdk9 Cdkl5 Cdkn1a Cdkn1c Cdkn2d Cdkn3 Cdnf Cdo1
Cdon Cdpf1 Cdr2 Cdr2l Cds2 Cdt1 Cdv3 Cdyl2 Cebpb Cebpg Cebpz Cebpzos Cecr2 Cela2a Celf1 Celf2 Celf3 Celf5 Celf6 Celsr2 Cenpc1 Cenpe Cenpf Cenph Cenpi
Cenpk Cenpl Cenpp Cenps Cenpt Cenpu Cenpv Cenpw Cenpx Cep104 Cep112 Cep120 Cep126 Cep128 Cep131 Cep135 Cep152 Cep162 Cep164 Cep170 Cep19 Cep192 Cep20 Cep250 Cep290
Cep295 Cep350 Cep41 Cep44 Cep55 Cep57 Cep63 Cep68 Cep76 Cep78 Cep83 Cep85 Cep89 Cep95 Cep97 Cept1 Cer1 Cercam Cerkl Cers5 Cers6 Cert1 Ces1d Ces1f Ces2c
Cetn1 Cetn2 Cetn3 Cetn4 Cfap100 Cfap119 Cfap161 Cfap20 Cfap206 Cfap210 Cfap251 Cfap298 Cfap300 Cfap36 Cfap46 Cfap47 Cfap54 Cfap57 Cfap61 Cfap65 Cfap69 Cfap74 Cfap77 Cfap91 Cfap97
Cfap97d1 Cfb Cfdp1 Cfh Cflar Cftr Cgn Cgnl1 Cgrrf1 Chadl Chaf1a Champ1 Chchd1 Chchd2 Chchd2l2 Chchd3 Chchd4 Chchd5 Chchd7 Chd1 Chd1l Chd2 Chd3 Chd4 Chd5
Chd6 Chd7 Chd8 Chek1 Cherp Chfr Chgb Chi3l1 Chit1 Chka Chmp1a Chmp2b Chmp3 Chmp5 Chmp7 Chn2 Chordc1 Chp1 Chp2 Chpf Chpf2 Chrd Chrdl1 Chrdl2 Chrna4
Chrnb2 Chrne Chst12 Chst8 Chtf18 Chtop Chuk Churc1 Ciao2a Ciao3 Ciapin1 Ciart Cib1 Cibar1 Cibar2 Cic Cideb Cilk1 Cimip2b Cimip4 Cimip5 Cipc Cirbp Cisd1 Cisd2
Cisd3 Cish Cit Cited1 Ciz1 Ckap2 Ckap2l Ckap5 Cklf Cks1b Cks2 Clca3a1 Clca3a2 Clca4a Clcc1 Clcn2 Clcn3 Clcn6 Clcn7 Clcnka Cldn12 Cldn13 Cldn18 Cldn3 Cldn34b2
Cldn4 Cldn7 Cldnd1 Clec16a Clec18a Clec1b Clec3b Clec4a2 Clec4g Clec9a Clhc1 Clic1 Clip1 Clip4 Clk1 Clk2 Clk4 Cln3 Cln5 Clp1 Clpb Clpp Clps Clpsl2 Clptm1
Clptm1l Clpx Clrn1 Clspn Clstn3 Clta Cltc Clu Cluh Clvs1 Cmas Cmc1 Cmc2 Cmip Cmklr1 Cmpk2 Cmss1 Cmtm1 Cmtm6 Cmtr1 Cmtr2 CN725425 Cnbd1 Cnbp Cnfn
Cnga3 Cnih4 Cnn2 Cnn3 Cnnm2 Cnnm3 Cnot10 Cnot3 Cnot4 Cnot6 Cnot6l Cnot7 Cnot8 Cnot9 Cnp Cnppd1 Cnpy3 Cnr2 Cnst Cntd1 Cntf Cntn2 Cntn6 Cntnap2 Cntnap5a
Cntnap5c Cntrl Cntrob Coa3 Coa4 Coa5 Coa6 Cobl Cobll1 Cog2 Cog3 Cog4 Cog5 Cog6 Cog7 Cog8 Coil Col11a2 Col12a1 Col13a1 Col15a1 Col16a1 Col18a1 Col20a1 Col22a1
Col24a1 Col26a1 Col2a1 Col6a2 Col6a3 Col8a2 Col9a1 Colec12 Colgalt1 Commd1 Commd1b Commd2 Commd3 Commd5 Commd8 Commd9 Comp Cop1 Copa Copb1 Copb2 Cope Copg1 Cops2 Cops3
Cops4 Cops5 Cops6 Cops7a Cops7b Cops8 Cops9 Coq10a Coq10b Coq2 Coq3 Coq4 Coq5 Coq6 Coq7 Coq8a Coq8b Coq9 Corin Coro1b Coro1c Coro2a Coro2b Coro6 Coro7
Cox10 Cox11 Cox14 Cox15 Cox16 Cox17 Cox18 Cox19 Cox5a Cox5b Cox5b-ps Cox6a1 Cox6a2 Cox6b1 Cox6c Cox7a1 Cox7a2 Cox7a2l Cox7c Cox8a Coxfa4l3 Cpa1 Cpa2 Cpa5 Cpap
Cpd Cpeb1 Cpeb2 Cpeb3 Cplane1 Cplane2 Cplx3 Cpne1 Cpne3 Cpne4 Cpne6 Cpne9 Cpsf1 Cpsf3 Cpsf4 Cpsf4l Cpsf6 Cpt1a Cpt1b Cpt1c Cpt2 Cptp Cpxm1 Crabp2 Cracd
Cradd Cramp1 Crat Crb1 Crbn Crcp Creb1 Creb3 Creb3l1 Creb3l2 Creb5 Crebl2 Crebrf Creg1 Creld1 Creld2 Crem Crip1 Crip3 Cript Crisp2 Crispld2 Crk Crkl Crlf1
Crlf2 Crlf3 Crls1 Crmp1 Crocc Crot Crtap Crtc1 Crtc2 Crtc3 Cry1 Cry2 Cryaa Cryba2 Cryba4 Crybg2 Cryga Crygb Cryz Cryzl1 Cs Csdc2 Csde1 Cse1l Csf2ra
Csf3r Csk Csl Csmd2 Csn1s2a Csn3 Csnk1a1 Csnk1d Csnk1g1 Csnk1g2 Csnk1g3 Csnk2a1 Csnk2a2 Csnk2b Cspg4b Cspp1 Csrp1 Csrp3 Cst7 Cst8 Csta2 Cstdc4 Ct47 Ctag2 Ctbp1
Ctbp2 Ctc1 Ctcf Ctcfl Ctdnep1 Ctdp1 Ctdsp1 Ctdsp2 Ctdspl Cth Ctnna3 Ctnnal1 Ctnnbip1 Ctnnbl1 Ctnnd1 Ctns Ctps1 Ctr9 Ctrc Ctsh Ctsl Cttn Cttnbp2 Cttnbp2nl Ctu1
Ctu2 Ctxn2 Cuedc1 Cuedc2 Cul1 Cul3 Cul4a Cul4b Cul9 Cuta Cutal Cutc Cux1 Cux2 Cuzd1 Cwc15 Cwc22 Cwc25 Cwc27 Cwf19l1 Cwf19l2 Cxcl16 Cxcl2 Cxcl3 Cxxc1
Cyb561 Cyb561a3 Cyb561d2 Cyb5b Cyb5r4 Cyb5rl Cybb Cyc1 Cycs Cyct Cyfip1 Cyhr1 Cylc2 Cyld Cyp11b2 Cyp17a1 Cyp21a1 Cyp26b1 Cyp26c1 Cyp27a1 Cyp27b1 Cyp2b19 Cyp2d10 Cyp2d12 Cyp2r1
Cyp2w1 Cyp39a1 Cyp3a13 Cyp46a1 Cyp4f39 Cyp51 Cypt12 Cyren Cyria Cysltr1 Cysrt1 Cyth1 Cyth2 Cyth3 D3Ertd751e D430041D05Rik D630036H23Rik D630045J12Rik D7Ertd443e D8Ertd738e Daam1 Daam2 Dab2ip Dact1 Dact2
Dact3 Dad1 Dag1 Dagla Daglb Dalrd3 Dao Dap Dap3 Dapk1 Dapk3 Dapl1 Dapp1 Dars1 Dars2 Daw1 Daxx Dazap1 Dazap2 Dbf4 Dbil5 Dbn1 Dbp Dbpht2 Dbr1
Dbt Dbx1 Dcaf1 Dcaf10 Dcaf11 Dcaf12 Dcaf13 Dcaf15 Dcaf17 Dcaf4 Dcaf5 Dcaf6 Dcaf7 Dcaf8 Dcakd Dcc Dcdc2a Dcdc2c Dclk1 Dclre1b Dclre1c Dcn Dcp1a Dcp1b Dcp2
Dcps Dcst1 Dcstamp Dctd Dctn1 Dctn2 Dctn4 Dctn5 Dctn6 Dctpp1 Dcun1d1 Dcun1d4 Dcun1d5 Dcx Dda1 Ddah1 Ddah2 Ddb1 Ddb2 Ddc Ddhd1 Ddhd2 Ddias Ddit3 Ddost
Ddt Ddx1 Ddx10 Ddx11 Ddx17 Ddx18 Ddx19a Ddx19b Ddx20 Ddx21 Ddx23 Ddx24 Ddx27 Ddx31 Ddx39a Ddx39b Ddx4 Ddx41 Ddx42 Ddx43 Ddx46 Ddx49 Ddx50 Ddx51 Ddx52
Ddx54 Ddx56 Deaf1 Decr2 Dedd Defb11 Defb33 Defb46 Defb9 Degs1 Dennd1a Dennd2c Dennd2d Dennd4a Dennd4b Dennd4c Dennd5a Dennd5b Dennd6a Dennd6b Denr Depdc1b Depdc5 Depp1 Deptor
Derl1 Derl2 Derl3 Desi1 Desi2 Deup1 Dexi Dffa Dffb Dgat1 Dgcr2 Dgcr6 Dgcr8 Dgkd Dgki Dgkq Dgkz Dguok Dhcr7 Dhdds Dhdh Dhodh Dhps Dhrs1 Dhrs2
Dhrs3 Dhrs4 Dhrs7 Dhrs7c Dhx15 Dhx16 Dhx29 Dhx30 Dhx32 Dhx33 Dhx34 Dhx35 Dhx36 Dhx37 Dhx40 Dhx57 Dhx8 Dhx9 Diaph1 Diaph3 Dicer1 Dido1 Dio1 Dip2b Dip2c
Dipk1c Dipk2a Dis3 Dis3l2 Dixdc1 Dkkl1 Dld Dlec1 Dlg1 Dlg2 Dlg4 Dlgap1 Dlgap3 Dlgap4 Dlgap5 Dll1 Dll3 Dlx2 Dlx6 Dmac2 Dmap1 Dmbx1 Dmc1 Dmgdh Dmkn
Dmrta1 Dmrta2 Dmrtc1a Dmrtc1b Dmrtc2 Dmtf1 Dmwd Dmxl1 Dmxl2 Dnaaf1 Dnaaf10 Dnaaf11 Dnaaf2 Dnaaf3 Dnaaf4 Dnaaf5 Dnaaf6 Dnaaf8 Dnah10 Dnah11 Dnah12 Dnah17 Dnah2 Dnah3 Dnah6
Dnah7a Dnah7b Dnai1 Dnai3 Dnai4 Dnai7 Dnaja1 Dnaja2 Dnajb11 Dnajb12 Dnajb14 Dnajb2 Dnajb4 Dnajb5 Dnajb9 Dnajc1 Dnajc10 Dnajc11 Dnajc12 Dnajc16 Dnajc19 Dnajc2 Dnajc21 Dnajc22 Dnajc24
Dnajc25 Dnajc27 Dnajc30 Dnajc5b Dnajc5g Dnajc7 Dnajc8 Dnal4 Dnali1 Dnase1 Dnase1l3 Dnase2a Dnase2b Dnhd1 Dnlz Dnm1 Dnm1l Dnm2 Dnmt1 Dnmt3a Dnpep Dnph1 Dnttip1 Dnttip2 Dock1
Dock2 Dock3 Dock7 Dohh Dok2 Dok4 Dolk Dolpp1 Donson Dop1a Dop1b Dot1l Dpagt1 Dpf1 Dpf2 Dpf3 Dph1 Dph2 Dph3 Dph7 Dpm1 Dpm2 Dpp4 Dpp6 Dpp7
Dpp8 Dpp9 Dppa4 Dppa5a Dpt Dpy19l3 Dpy19l4 Dpy30 Dpys Dpysl3 Dpysl5 Dram1 Dram2 Drap1 Drc10 Drc11l Drc12 Drc2 Drc3 Drd2 Drg1 Drg2 Drosha Dscam Dscc1
Dsel Dsp Dspp Dst Dtd1 Dtd2 Dthd1 Dtl Dtnb Dtwd1 Dtwd2 Dtx1 Dtx2 Dtx3 Dtx4 Dtymk Duoxa1 Dus1l Dus2 Dus3l Dus4l Dusp10 Dusp11 Dusp14 Dusp15
Dusp16 Dusp18 Dusp19 Dusp23 Dusp3 Dusp4 Dusp6 Dusp7 Dusp8 Dux Dvl2 Dxo Dydc2 Dym Dync1i2 Dync1li1 Dync1li2 Dync2h1 Dync2i1 Dynlrb1 Dynlt1 Dynlt2b Dynlt5 Dyrk1a Dyrk1b
Dyrk3 Dzank1 Dzip1l Dzip3 E130114P18Rik E130116L18Rik E2f1 E2f3 E2f5 E2f8 E330034G19Rik E4f1 Eaf2 Eapp Ears2 Ebf1 Ebf2 Ebi3 Ebna1bp2 Ebp Ecd Ece1 Ece2 Ecel1 Ech1
Echdc1 Eci2 Ecm1 Ecm2 Ecpas Ecsit Ect2 Edc3 Eddm13 Eddm3b Edem2 Edem3 Edf1 Edn3 Ednra Eef1akmt1 Eef1akmt2 Eef1akmt3 Eef1akmt4 Eef1d Eef1e1 Eef1g Eef2 Eef2k Efcab11
Efcab14 Efcab3 Efcab5 Efcab6 Efemp2 Efhb Efhd1 Efhd2 Efl1 Efna3 Efna4 Efr3a Eftud2 Egf Egfl7 Egfl8 Egflam Egln2 Egr3 Egr4 Ehbp1 Ehbp1l1 Ehd1 Ehd2 Ehd4
Ehf Ehmt1 Ehmt2 Ei24 Eid1 Eid2b Eif1 Eif1a Eif1ad Eif1ad10 Eif2ak1 Eif2ak3 Eif2b1 Eif2b2 Eif2b3 Eif2b4 Eif2b5 Eif2d Eif2s1 Eif2s2 Eif2s3y Eif3a Eif3b Eif3c Eif3d
Eif3e Eif3f Eif3g Eif3h Eif3j1 Eif3k Eif4a1 Eif4a2 Eif4a3 Eif4a3l1 Eif4e Eif4e2 Eif4ebp1 Eif4ebp2 Eif4enif1 Eif4g1 Eif4g2 Eif4g3 Eif5 Eif5a Eif5a2 Eif5b Eif6 Elac2 Elane
Elapor1 Elavl1 Elavl2 Elavl4 Elf1 Elf2 Elf5 Elk4 Ell Ell2 Elmo1 Elmo2 Elmod2 Eloa Elob Elobl Elof1 Elovl5 Elp1 Elp2 Elp4 Elp5 Emc1 Emc10 Emc3
Emc4 Emc7 Emc9 Eme1 Emg1 Emid1 Eml2 Eml6 Emp3 Emsy Emx1 Emx2 Enah Endog Endov Engase Eno1 Eno4 Enoph1 Enox1 Enpep Enpp1 Enpp4 Enpp5 Enpp6
Ensa Entpd1 Entpd5 Entpd6 Entpd7 Entr1 Entrep3 Eny2 Ep300 Ep400 Epb41 Epb41l4a Epb41l4b Epb41l5 Epc1 Epg5 Epha10 Epha5 Epha7 Ephb1 Ephb3 Ephb6 Ephx4 Epm2aip1 Epn1
Epo Eprs1 Eps15 Eps15l1 Eps8 Eps8l1 Erc1 Ercc1 Ercc2 Ercc3 Ercc6l2 Ercc8 Ereg Erfe Erg28 Ergic1 Ergic2 Ergic3 Erh Eri1 Eri3 Erich1 Erich2 Erich6 Erlec1
Erlin2 Erln Ermap Ermard Ermardl1 Ermardl2 Ermn Ermp1 Ero1b Erp44 Errfi1 Esco1 Esd Esf1 Esp6 Esp8 Espl1 Espn Esrp2 Esrra Esrrb Esx1 Esyt2 Etaa1 Etf1
Etfa Etfbkmt Etfdh Etfrf1 Etl4 Etnk1 Etnk2 Ets1 Ets2 Etv1 Etv3 Etv4 Etv5 Evi5 Evi5l Evl Evx2 Ewsr1 Exd1 Exd2 Exo1 Exo5 Exoc1 Exoc3 Exoc4
Exoc5 Exoc7 Exoc8 Exog Exosc10 Exosc2 Exosc4 Exosc5 Exosc7 Exosc8 Exosc9 Ext1 Ext2 Extl1 Eya3 Eya4 Ezh1 Ezh2 F11r F2 F8 Faah Faap100 Faap24 Fabp12
Fabp7 Fadd Fads6 Faf1 Faf2 Fah Fahd1 Fahd2a Faim Faiml Fam107a Fam107b Fam117b Fam133b Fam135a Fam135b Fam149b Fam151b Fam161b Fam162a Fam169a Fam169b Fam174a Fam178b Fam184a
Fam185a Fam186a Fam187a Fam187b Fam193a Fam204a Fam209 Fam20a Fam20b Fam216a Fam217b Fam219a Fam219b Fam221a Fam222a Fam222b Fam227a Fam227b Fam229a Fam234a Fam234b Fam236d Fam237b Fam241b Fam243
Fam32a Fam3a Fam50a Fam50b Fam53a Fam53b Fam53c Fam72a Fam76a Fam76b Fam78b Fam8a1 Fam91a1 Fam98b Fanca Fancc Fancd2 Fance Fancf Fancg Fanci Fap Farsa Fas Fasn
Fastk Fastkd1 Fat1 Fau Faxc Fbf1 Fbh1 Fbl Fbll1 Fbln1 Fbp1 Fbrsl1 Fbxl16 Fbxl18 Fbxl19 Fbxl2 Fbxl20 Fbxl21 Fbxl3 Fbxl4 Fbxl9 Fbxo11 Fbxo16 Fbxo17 Fbxo22
Fbxo24 Fbxo27 Fbxo31 Fbxo33 Fbxo34 Fbxo36 Fbxo38 Fbxo4 Fbxo42 Fbxo46 Fbxo47 Fbxo5 Fbxo6 Fbxo8 Fbxo9 Fbxw17 Fbxw18 Fbxw19 Fbxw2 Fbxw21 Fbxw25 Fbxw5 Fbxw7 Fbxw8 Fbxw9
Fcf1 Fcho2 Fchsd1 Fchsd2 Fcnb Fcrl6 Fcsk Fdft1 Fdps Fdx2 Fdxacb1 Fdxr Fem1a Fem1al Fem1c Fer1l5 Fermt3 Fez1 Fez2 Ffar1 Ffar2 Fgd1 Fgd2 Fgd4 Fgd6
Fgf1 Fgf10 Fgf11 Fgf15 Fgf21 Fgf23 Fgf9 Fgfr1 Fgfr1op2 Fgfr3 Fgfrl1 Fgl1 Fh1 Fhad1 Fhdc1 Fhip1a Fhip1b Fhip2b Fhit Fhod1 Fibcd1 Fibp Fignl2 Filip1l Fip1l1
Fis1 Fitm1 Fitm2 Fkbp15 Fkbp2 Fkbp4 Fkbp5 Fkbp6 Fkbp7 Fkbp8 Fkbpl Fkrp Flacc1 Flad1 Flg2 Flii Flna Flot1 Flt3 Flt3l Flvcr1 Flywch1 Fmc1 Fmn1 Fmnl1
Fmnl3 Fmo6 Fmr1 Fmr1nb Fn1 Fn3k Fn3krp Fnbp1 Fnbp4 Fnd3c2 Fndc3b Fndc3c1 Fndc4 Fndc7 Fnip2 Fntb Focad Folr1 Fos Fosb Fosl1 Foxa3 Foxd1 Foxd2 Foxh1
Foxj1 Foxj3 Foxk1 Foxl1 Foxl3 Foxm1 Foxn3 Foxo1 Foxo6 Foxp1 Foxp2 Foxp4 Foxred1 Fpgs Fpgt Fra10ac1 Frat1 Frat2 Frg1 Frmd3 Frmd4a Frmd4b Frmd5 Frmpd1 Frrs1
Frs3 Fry Fryl Frzb Fsbp Fscn1 Fscn3 Fshr Fsip1 Fsip2 Fsip2l Fst Fstl1 Fstl3 Ftcd Fthl17a Fthl17f Ftl1 Fto Ftsj1 Fubp1 Fubp3 Fuca1 Fundc2 Fus
Fut1 Fut2b Fut7 Fut8 Fuz Fv1 Fxn Fxr1 Fxr2 Fxyd3 Fxyd5 Fyb1 Fyco1 Fyn Fyttd1 Fzd1 Fzd3 Fzd7 Fzr1 G2e3 G3bp1 G3bp2 G6pc1 Gaa Gab1
Gab2 Gabarap Gabarapl1 Gabbr1 Gabpb1 Gabra1 Gabra2 Gabra4 Gabrb1 Gabrb2 Gabrr2 Gad1 Gadd45b Gadd45g Gadd45gip1 Gadl1 Gak Gal3st4 Galc Gale Galk2 Galnt1 Galnt18 Galnt3 Galnt9
Galntl5 Gan Ganab Ganc Gapdhs Gapvd1 Gar1 Garem1 Garin4 Garin5a Garin5b Garnl3 Garre1 Gart Gas1 Gas2 Gas2l1 Gas2l3 Gas7 Gask1b Gata2 Gata3 Gata3un Gata4 Gata6
Gatad1 Gatad2b Gatc Gatd3a Gatm Gba1 Gbf1 Gbp7 Gbx1 Gbx2 Gca Gcc1 Gcc2 Gcdh Gcfc2 Gchfr Gck Gckr Gclm Gcm1 Gcm2 Gcn1 Gcnt3 Gcnt4 Gcnt7
Gcsh Gdap2 Gdf3 Gdf5 Gdf9 Gdi1 Gdi2 Gdpd1 Gdpd2 Gdpd4 Gdpd5 Gdpgp1 Gemin4 Gemin6 Gemin8 Get1 Get3 Get4 Gfap Gfer Gfm1 Gfm2 Gfod2 Gfpt1 Gfra4
Gfus Gfy Gga1 Ggact Ggct Ggcx Ggnbp1 Ggnbp2 Ggps1 Ggt1 Ggt5 Ghitm Ghr Gid4 Gid8 Gigyf2 Gin1 Ginm1 Gins1 Gins2 Gins3 Gins4 Gip Gipc1 Gipc2
Git1 Git2 Gjb3 Gjb6 Gjc1 Gjd4 Gje1 Gk Gk2 Gk5 Gla Glb1l Glb1l2 Glcci1 Gldn Gle1 Glg1 Glipr1l2 Glis1 Glis3 Glo1 Glod4 Glrb Glrx3 Glrx5
Gls Glt28d2 Glt8d1 Gltp Glud1 Glul Glyctk Glyr1 Gm10032 Gm10267 Gm10306 Gm10382 Gm10392 Gm10604 Gm10642 Gm10643 Gm10644 Gm10645 Gm10654 Gm10715 Gm10717 Gm10718 Gm10719 Gm10722 Gm10735
Gm10762 Gm10775 Gm10782 Gm10797 Gm10837 Gm10840 Gm10941 Gm10959 Gm11020 Gm11034 Gm11042 Gm11096 Gm1110 Gm11168 Gm11214 Gm11983 Gm11992 Gm12253 Gm12258 Gm12353 Gm13274 Gm13547 Gm14190 Gm14496 Gm14569
